Valve interstitial cell, Artery
Mus musculus, CellMarker 2.0

Papers: Nitric oxide prevents aortic valve calcification by S-nitrosylation of USP9X to activate NOTCH signaling. Science advances 2021 (PMID 33547080)
Tissue: Artery
Condition: normal

Marker genes (3):
- Col3a1 (collagen, type III, alpha 1): experiment (PMID 33547080)
- Serpinf1 (serine (or cysteine) peptidase inhibitor, clade F, member 1): experiment (PMID 33547080)
- Col1a1 (collagen, type I, alpha 1): experiment (PMID 33547080)
